Orthohantavirus andesense: curated Gene Ontology annotations
Source: UniProt-GOA
Evidence codes: EXP inferred from experiment; IDA direct assay; ISS sequence or structural similarity

5'-3' RNA polymerase activity (molecular function, GO:0034062)
- Q9E005 (RNA-directed RNA polymerase L): enables, EXP PMID:27300328

host cell Golgi membrane (cellular component, GO:0044178)
- GP (Envelopment polyprotein): located in, ISS

host cell endoplasmic reticulum membrane (cellular component, GO:0044167)
- GP: located in, ISS

host cell mitochondrion (cellular component, GO:0033650)
- GP: located in, ISS

host cell surface (cellular component, GO:0044228)
- GP: located in, ISS

virion membrane (cellular component, GO:0055036)
- GP: located in, ISS

obsolete symbiont-mediated suppression of host TRAF-mediated signal transduction (biological process, GO:0039527)
- GP: involved in, IDA PMID:16973572
